Organism: Homo sapiens
Source: miEAA, GO Annotations indirect mature

microRNAs (79):
hsa-miR-6792-3p hsa-miR-4529-3p hsa-miR-4469 hsa-miR-1238-3p hsa-miR-4691-5p hsa-miR-4778-5p hsa-miR-4652-3p hsa-miR-6749-3p hsa-miR-3978 hsa-miR-6875-3p hsa-miR-7850-5p hsa-miR-877-3p hsa-miR-6515-3p hsa-miR-1-3p hsa-miR-516a-3p hsa-miR-607 hsa-miR-623 hsa-miR-6867-3p hsa-miR-6809-3p hsa-miR-130b-5p hsa-miR-548ac hsa-miR-4520-2-3p hsa-miR-3182 hsa-miR-6124 hsa-miR-548z
hsa-miR-548as-3p hsa-miR-4685-3p hsa-miR-7162-5p hsa-miR-548h-3p hsa-miR-6798-3p hsa-miR-3927-5p hsa-miR-6833-3p hsa-miR-4287 hsa-let-7i-3p hsa-miR-3662 hsa-miR-548d-3p hsa-miR-3148 hsa-miR-4753-3p hsa-miR-4723-3p hsa-miR-2276-5p hsa-miR-5591-3p hsa-miR-629-3p hsa-miR-4778-3p hsa-miR-1236-3p hsa-miR-6832-3p hsa-miR-1470 hsa-miR-516b-3p hsa-miR-6892-3p hsa-miR-660-5p hsa-miR-2115-5p
hsa-miR-204-5p hsa-miR-4713-5p hsa-miR-6769b-3p hsa-miR-4755-5p hsa-miR-4667-3p hsa-miR-6780a-3p hsa-miR-642a-5p hsa-miR-9-5p hsa-miR-335-3p hsa-miR-627-3p hsa-miR-5571-5p hsa-miR-141-5p hsa-miR-7106-3p hsa-miR-211-5p hsa-miR-3646 hsa-miR-145-5p hsa-miR-3183 hsa-miR-5006-3p hsa-miR-548bb-3p hsa-miR-3124-3p hsa-miR-5088-3p hsa-miR-3613-3p hsa-miR-6846-3p hsa-miR-4520-3p hsa-miR-3667-5p
hsa-miR-4659a-3p hsa-miR-7113-3p hsa-miR-4768-5p hsa-miR-4659b-3p

microRNA set: urinary bladder development (GO:0060157)
